# budding index: decreased (sodium chloride)

Organism: Saccharomyces cerevisiae S288C
Source: Saccharomyces Genome Database phenotype annotations

Genes whose perturbation gives this phenotype (3):
- GND1 (phosphogluconate dehydrogenase (decarboxylating) GND1): null, classical genetics, 47% decrease in the number of colony forming units, an indicator of budding index, relative to wt; b PMID:39082808
- PGD1 (Pgd1p): null, classical genetics, 67% decrease in the number of colony forming units, an indicator of budding index, relative to wt, u PMID:39082808
- STB5 (Stb5p): null, classical genetics, 47% decrease in the number of colony forming units, an indicator of budding index, relative to wt, u PMID:39082808

Parent terms: is a budding index: decreased
